Organism: Danio rerio
Source: Gene Ontology annotations
Aspect: biological process
Evidence codes: IBA biological aspect of ancestor; IDA direct assay; IMP mutant phenotype; NAS non-traceable author statement; TAS traceable author statement

Genes annotated directly (6):
- foxh1 (forkhead box H1): involved in, IMP PMID:28887217; IMP (part of mesodermal cell fate specification) PMID:28887217; IMP (part of endodermal cell fate specification) PMID:28887217
- ltbp3: involved in, IMP PMID:28049660; TAS PMID:28049660
- mstnb (myostatin b): involved in, IDA PMID:14555747; NAS PMID:15042708; IBA
- smad2 (SMAD family member 2): involved in, IMP PMID:28887217; IMP (part of mesodermal cell fate specification) PMID:28887217; IMP (part of endodermal cell fate specification) PMID:28887217; IBA
- smad4a (SMAD family member 4a): involved in, IMP PMID:28887217; IMP (part of mesodermal cell fate specification) PMID:28887217; IMP (part of endodermal cell fate specification) PMID:28887217; IBA
- tp53 (tumor protein p53): acts upstream of or within positive effect, IMP PMID:28887217; IMP (part of endodermal cell fate specification) PMID:28887217; IMP (part of mesodermal cell fate specification) PMID:28887217

Genes annotated directly: involved in, IBA (11):
itgb5, tgfb1b, smad5, smad1, acvrl1, eng, smad9, wfikkn1, tgfb3, tgfb5, zyx

GO term: transforming growth factor beta receptor signaling pathway
The series of molecular signals initiated by an extracellular ligand binding to a transforming growth factor beta receptor on the surface of a target cell, and ending with the regulation of a downstream cellular process, e.g. transcription.
Identifier: GO:0007179
Synonyms: TGF-beta receptor signaling pathway; TGF-beta receptor signalling pathway; TGFbeta receptor signaling pathway; TGFbeta receptor signalling pathway; transforming growth factor beta receptor signalling pathway
Parent terms: is a transforming growth factor beta receptor superfamily signaling pathway; part of cellular response to transforming growth factor beta stimulus
